amyloid fibril formation
Caenorhabditis elegans, Gene Ontology annotations

The generation of amyloid fibrils, insoluble fibrous protein aggregates exhibiting beta sheet structure, from proteins.

Identifier: GO:1990000
Parent terms: is a protein metabolic process; is a supramolecular fiber organization
Aspect: biological process
Evidence codes: IMP mutant phenotype

Genes annotated directly (1):
- rbg-1 (Rab3 GTPase-activating protein catalytic subunit): involved in, IMP PMID:25495476
